Organism: Homo sapiens
Source: Harmonizome dataset Pathway Commons Protein-Protein Interactions
Set type: interacting protein
Association: protein-protein associations from low-throughput or high-throughput protein-protein interaction data
Measurement: association by data aggregation

Genes (850):
ABI1, ABR, ACADVL, ACAP2, ACBD5, ACP1, ACSF2, ACSL3, ACSL5, ACTB, ACTN4, ACVR1, ACVR1B, ACVR1C, ACVR2A, ACVR2B, ACVRL1, ACY3, ADAP1, ADD1, ADD3, ADRM1, AFDN, AGK, AGPS,
AGR2, AHNAK, AIP, AKT1, ALDH1B1, AMHR2, ANAPC7, ANKFY1, ANXA1, ANXA2, ANXA6, ANXA9, AP1B1, AP1S1, AP2A1, AP2A2, AP2B1, AP2M1, AP3B1, AP3D1, AP3M1, AP3S1, APPL2, ARAF, ARAP3,
ARCN1, ARF3, ARF4, ARF5, ARF6, ARFGEF1, ARFGEF2, ARFRP1, ARHGAP1, ARHGAP17, ARHGAP18, ARHGAP8, ARHGEF1, ARHGEF10L, ARHGEF2, ARHGEF26, ARL1, ARL15, ARL2, ARL5A, ARL6IP1, ARL8B, ATG3, ATP1A1, ATP1B3,
ATP6V0A1, ATP6V0C, ATP6V1A, ATP6V1B1, ATP6V1B2, ATP6V1C1, ATP6V1C2, ATP6V1D, ATP6V1E1, ATP6V1G1, ATP6V1H, ATR, B3GAT3, BAIAP2, BANF1, BCAP31, BCL2, BIN1, BLOC1S1, BLOC1S2, BLOC1S4, BMP1, BMP10, BMP15, BMP2,
BMP3, BMP4, BMP5, BMP6, BMP7, BMP8A, BMP8B, BMPR1A, BMPR1B, BMPR2, BNIP1, BPNT1, BRAF, BZW1, BZW2, CAB39, CALM1, CALR, CAMK2A, CAMK2B, CAMK2D, CAMK2G, CAND1, CAPZA1, CAPZB,
CASK, CD44, CD63, CD9, CDC23, CDC42, CDC42BPB, CDC42BPG, CDC42SE2, CDCP1, CDH1, CDIPT, CDK1, CDK11A, CDK5, CFL1, CHEK1, CHMP1A, CHMP1B, CHMP2A, CHMP2B, CHMP3, CHMP4B, CHMP5, CHMP6,
CHP1, CIB1, CISD2, CKAP5, CLASP2, CLCN7, CLIC1, CLN5, CLPB, CLTA, CLTC, CNN2, CNOT9, COBLL1, COG3, COG4, COG5, COPA, COPB1, COPB2, COPE, COPZ1, CPLX1, CPT1A, CRK,
CSE1L, CSNK1D, CSNK2A2, CST4, CSTA, CTNNA1, CTNNB1, CTNND1, CTSA, CTSD, CUL3, CUX1, CYFIP1, CYTH1, CYTH2, CYTH3, DAB2IP, DCTN2, DGKQ, DIAPH1, DNAJC13, DNAJC5, DNM1L, DNM2, DOCK1,
DOCK5, DOP1B, DRG1, DSTN, DTNBP1, DTYMK, DUSP23, DUSP3, DYNC1H1, DYNC1I2, DYNC1LI1, DYNC1LI2, DYNLL1, DYNLRB1, E2F1, ECPAS, ECSIT, EEF1A1, EFNB1, EFNB2, EFNB3, EGFR, EHD1, EHD4, EIF3M,
ELMO3, ENO1, EPB41L1, EPB41L2, EPB41L5, EPCAM, EPHB2, ERAP1, ERBB2, ERBB3, ERBB4, ERBIN, ERGIC1, ERGIC2, ERLIN2, ESYT1, ETHE1, EXOC1, EXOC2, EXOC3, EXOC4, EXOC5, EXOC6, EXOC7, EXOC8,
EXPH5, EZR, FANCI, FAR2, FASN, FCHO2, FDFT1, FERMT1, FES, FGD3, FGD4, FIG4, FLII, FLNA, FLNB, FLNC, FLOT1, FNBP1L, FNTA, FTH1, FYN, G3BP1, G6PD, GAB1, GAB2,
GAB3, GADD45GIP1, GALC, GAPDH, GAPVD1, GBA1, GBF1, GCN1, GDF1, GDF10, GDF11, GDF15, GDF2, GDF3, GDF5, GDF6, GDF7, GDF9, GDI2, GDNF, GET3, GGH, GM2A, GNA11, GNAQ,
GNB1, GNPAT, GOLGA7, GOLIM4, GOLPH3, GOLPH3L, GOLT1B, GOPC, GOSR1, GOSR2, GPA33, GPRC5A, GRAP, GRB2, GRTP1, GSK3B, GTPBP1, HADHA, HADHB, HAUS1, HAUS3, HAX1, HGS, HIP1, HIP1R,
HLA-A, HLA-B, HLA-H, HOOK1, HOOK2, HSD17B4, HSDL2, HTT, IGF2BP2, ILF3, ILK, INHBA, INHBB, INHBC, INHBE, IQGAP1, IRF9, IST1, ITGA2, ITGA3, ITGA6, ITGAV, ITGB1, ITGB4, ITGB5,
ITPK1, IWS1, JAK1, KHDRBS1, KIF11, KIF5B, KLC1, KLC2, KLC4, KNTC1, KPNB1, KRAS, LAMP1, LAMP2, LAMTOR1, LAMTOR3, LANCL1, LBR, LDHA, LEFTY1, LEFTY2, LEMD3, LGALS3, LGALS4, LIN7C,
LLGL2, LPCAT2, LRBA, LRPPRC, LRRC59, LSG1, LYN, MAD2L1, MAP1S, MAP2K2, MAP2K3, MAP2K4, MAPK1, MAPK13, MAPK14, MAPK3, MAPK8, MAPKAPK2, MAPRE1, MARCKSL1, MAX, MCAM, MCM2, MET, MIF,
MITD1, MOB1B, MOGS, MON2, MOSPD2, MRPL36, MSN, MSTN, MTOR, MUC13, MVB12A, MVP, MX1, MYC, MYH14, MYH9, MYL12A, MYL6, MYL6B, MYO18A, MYO1A, MYO1B, MYO1D, MYO1E, MYO3B,
MYO6, MYOF, NAA15, NAAA, NACA, NAGLU, NAPA, NAPG, NAV2, NCAPG, NCK1, NCSTN, NEDD1, NEK6, NEK9, NEU1, NF1, NF2, NIBAN2, NIPSNAP1, NIPSNAP2, NKIRAS2, NODAL, NPM1, NRAS,
NRP1, NSDHL, NSF, NTPCR, NUDC, NUDT4, OSBP, OSBPL11, OSBPL3, OSBPL8, OXSR1, PACSIN2, PCTP, PCYOX1, PDCD10, PDCD4, PDS5A, PDS5B, PDZD8, PFKL, PFKP, PGAM1, PGAM5, PHACTR4, PHB1,
PHGDH, PHLDA2, PHLDA3, PHLDB1, PICK1, PIGS, PIK3C2A, PIK3C2B, PIK3C3, PIK3CA, PIK3CB, PIK3CD, PIK3CG, PIK3R1, PIK3R4, PIK3R5, PIP, PIP5K1A, PIP5K1B, PIP5K1C, PITPNA, PITPNB, PITPNM1, PKM, PKN2,
PKP4, PLA2G4A, PLBD1, PLCB1, PLCB2, PLCB3, PLCB4, PLCE1, PLCG1, PLCG2, PLEC, PLEK2, PLEKHA1, PLEKHF2, PLIN3, PLLP, PLS1, PLXNA1, PLXNA2, PLXNA3, PLXNA4, PLXNB1, PLXND1, PMF1, POTEE,
PPM1B, PPP1CA, PPP2CA, PPP2R1B, PPP2R2A, PPT1, PRKAA1, PRKAB1, PRKAG1, PRKAR2A, PRKDC, PSAP, PSEN1, PTGES2, PTK2, PTK2B, PTP4A1, PTPN1, PTPN6, PTPN9, PTTG1IP, RAB11A, RAB12, RAB13, RAB14,
RAB15, RAB18, RAB1A, RAB1B, RAB20, RAB21, RAB22A, RAB25, RAB2A, RAB35, RAB3GAP2, RAB43, RAB5A, RAB5B, RAB5C, RAB6A, RAB7A, RAB8A, RAB9A, RABL2A, RABL6, RAC1, RAC2, RAF1, RALA,
RALB, RALGDS, RAN, RANBP1, RANGAP1, RAP1A, RAP1GDS1, RAP2B, RASA1, RASA2, RASA4, RASA4B, RASAL2, RASGRF1, RASGRP1, RASGRP2, RASGRP3, RASIP1, RASSF5, RB1, RBX1, RDX, REPS1, RHEB, RHOA,
RHOB, RHOF, RHOG, RHOT1, RHOT2, RIC8A, RIN1, RINT1, RMND1, RND1, RND2, ROCK1, RPN1, RPN2, RPS6KA1, RPS6KA3, RPS6KA4, RPS6KA5, RRAS2, RSU1, RUFY1, S100A11, SACM1L, SAR1A, SARNP,
SCAMP1, SCAMP2, SCAMP3, SCAMP4, SCARB2, SCCPDH, SCFD2, SCP2, SCYL1, SDCBP, SDF4, SEC22B, SEC31A, SEC61A1, SEC61B, SEC61G, SEL1L, SELENBP1, SEMA3A, SEMA3E, SEMA4D, SEPTIN10, SEPTIN11, SEPTIN2, SEPTIN7,
SEPTIN8, SEPTIN9, SERPINA3, SFT2D2, SFXN1, SGK3, SGPL1, SH2D3A, SH3BP1, SH3GL2, SH3GLB1, SH3GLB2, SHC1, SHC2, SHC3, SHD, SIGMAR1, SKP1, SLC1A5, SLC25A1, SLC25A11, SLC25A24, SLC25A3, SLC25A5, SLC2A1,
SLC2A14, SLC2A3, SLC30A9, SLC35F6, SLC7A1, SMAD2, SMAD4, SMC1A, SMC3, SMC4, SNAP23, SNAP29, SNAPIN, SNF8, SNTB2, SNX1, SNX12, SNX13, SNX14, SNX15, SNX17, SNX2, SNX27, SNX3, SNX4,
SNX5, SNX6, SNX7, SNX8, SNX9, SOS1, SOS2, SPC25, SPTAN1, SPTBN1, SQOR, SRC, SRP14, SRP54, SRP72, SRP9, SRPK1, SSRP1, STAM, STARD10, STARD7, STAT1, STAT2, STAT3, STAT4,
STAT5A, STAT5B, STAT6, STEAP3, STK38, STK39, STOM, STOML2, STX12, STX17, STX18, STX3, STX4, STX5, STX7, STX8, STXBP2, STXBP3, STXBP5, SYK, SYNGR2, SYNJ2BP, TACSTD2, TAGLN2, TAOK1,
TAOK3, TAP1, TAP2, TBC1D1, TBC1D10B, TBC1D15, TBC1D17, TBC1D4, TBC1D9B, TELO2, TFRC, TGFB2, TGFB3, TGFBR1, TGFBR2, TGFBRAP1, TJP2, TLL1, TLL2, TLN1, TM9SF1, TMED1, TMEM109, TMEM192, TMEM33,
TMOD2, TMOD3, TNFAIP8, TNK1, TOMM34, TOMM70, TPD52, TPD52L2, TPM3, TRAPPC3, TRAPPC4, TRAPPC5, TRIM28, TSC1, TSG101, TSPAN8, TTC19, TTC39B, TTI1, TUBGCP2, TXLNA, UBC, UBE2N, UBQLN2, UCK2,
UNC93B1, URGCP, USE1, USO1, USP9X, VAC14, VAMP3, VAMP7, VAMP8, VAPA, VAPB, VASP, VPS11, VPS16, VPS18, VPS25, VPS26A, VPS28, VPS29, VPS33A, VPS33B, VPS35, VPS36, VPS37B, VPS39,
VPS45, VPS51, VPS52, VRK1, VSNL1, VTA1, VTI1B, WASH2P, WASHC4, WASHC5, WDFY1, WDFY3, WLS, XPO1, XPO4, XPO7, XPOT, YES1, YIF1A, YKT6, ZC3H15, ZFPL1, ZHX2, ZW10, ZWILCH

Set: RRAS
related RAS viral (r-ras) oncogene homolog.  (NCBI Entrez Gene Database, 6237)
Link: http://www.ncbi.nlm.nih.gov/gene/6237
